Compound: BENZBROMARONE
Species: Homo sapiens
Database: DGIdb

Targets (16):
- ABCC1 (ATP binding cassette subfamily C member 1 (ABCC1 blood group)): TTD
- ABCC2 (ATP binding cassette subfamily C member 2): DTC
- CYP1A2 (cytochrome P450 family 1 subfamily A member 2): DTC
- CYP2C9 (cytochrome P450 family 2 subfamily C member 9): DTC, PharmGKB
- GMNN (geminin DNA replication inhibitor): DTC
- HIF1A (hypoxia inducible factor 1 subunit alpha): DTC
- HPGD (15-hydroxyprostaglandin dehydrogenase): DTC
- HSD17B10 (hydroxysteroid 17-beta dehydrogenase 10): DTC
- NCOR2 (nuclear receptor corepressor 2): DTC
- PLK1 (polo like kinase 1): DTC
- POLB (DNA polymerase beta): DTC
- PPARG (peroxisome proliferator activated receptor gamma): DTC
- RAPGEF4 (Rap guanine nucleotide exchange factor 4): DTC
- SLC22A12 (solute carrier family 22 member 12): inhibitor; ChEMBL
- USP1 (ubiquitin specific peptidase 1): DTC
- VDR (vitamin D receptor): DTC
